Organism: Homo sapiens
Source: TFLink, small- and large-scale evidence (part 2 of 5)

Targets, continued:
CSTB, CSTF1, CSTF2, CSTF2T, CSTF3, CSTPP1, CT45A1, CT45A10, CT62, CT83, CTBP1, CTBP2, CTBS, CTC1, CTCF, CTCFL, CTDNEP1, CTDP1, CTDSP1, CTDSP2, CTDSPL, CTDSPL2, CTF1, CTH, CTHRC1,
CTIF, CTLA4, CTNNA1, CTNNA2, CTNNA3, CTNNAL1, CTNNB1, CTNNBIP1, CTNNBL1, CTNND1, CTNND2, CTNS, CTPS1, CTPS2, CTR9, CTRB2, CTRL, CTSA, CTSB, CTSC, CTSD, CTSE, CTSF, CTSG, CTSH,
CTSK, CTSL, CTSO, CTSS, CTSV, CTSW, CTSZ, CTTN, CTTNBP2, CTTNBP2NL, CTU1, CTU2, CTXN1, CTXN2, CTXN3, CTXND1, CUBN, CUEDC1, CUEDC2, CUL1, CUL2, CUL3, CUL4A, CUL4B, CUL5,
CUL7, CUL9, CUTA, CUTC, CUX1, CUX2, CUZD1, CWC15, CWC22, CWC25, CWC27, CWF19L1, CWF19L2, CWH43, CX3CL1, CX3CR1, CXADR, CXCL1, CXCL10, CXCL11, CXCL12, CXCL13, CXCL14, CXCL16, CXCL17,
CXCL2, CXCL3, CXCL6, CXCL8, CXCR1, CXCR2, CXCR3, CXCR4, CXCR5, CXorf38, CXorf58, CXorf65, CXorf66, CXXC1, CXXC4, CXXC5, CYB561, CYB561A3, CYB561D1, CYB561D2, CYB5A, CYB5B, CYB5D1, CYB5D2, CYB5R1,
CYB5R2, CYB5R3, CYB5R4, CYB5R5, CYBA, CYBB, CYBC1, CYBRD1, CYC1, CYCS, CYFIP1, CYFIP2, CYGB, CYLD, CYP11A1, CYP17A1, CYP19A1, CYP1A1, CYP1A2, CYP1B1, CYP20A1, CYP24A1, CYP26A1, CYP26B1, CYP26C1,
CYP27A1, CYP27B1, CYP27C1, CYP2A7, CYP2B6, CYP2C8, CYP2D6, CYP2D7, CYP2E1, CYP2F1, CYP2J2, CYP2R1, CYP2S1, CYP2U1, CYP2W1, CYP39A1, CYP3A4, CYP3A43, CYP3A5, CYP3A7, CYP46A1, CYP4B1, CYP4F11, CYP4F12, CYP4F2,
CYP4F22, CYP4F3, CYP4V2, CYP51A1, CYP7A1, CYP7B1, CYREN, CYRIA, CYRIB, CYS1, CYSLTR1, CYSLTR2, CYSRT1, CYSTM1, CYTH1, CYTH2, CYTH3, CYTH4, CYTIP, CYTL1, CYYR1, CZIB, D2HGDH, DAAM1, DAAM2,
DAB1, DAB2, DAB2IP, DACH1, DACH2, DACT1, DACT2, DACT3, DAD1, DAG1, DAGLA, DAGLB, DALRD3, DAND5, DAO, DAP, DAP3, DAPK1, DAPK2, DAPK3, DAPL1, DAPP1, DARS1, DARS2, DAW1,
DAXX, DAZAP1, DAZAP2, DBF4, DBF4B, DBH, DBI, DBN1, DBNDD1, DBNDD2, DBNL, DBP, DBR1, DBT, DBX1, DBX2, DCAF1, DCAF10, DCAF11, DCAF12, DCAF12L1, DCAF13, DCAF15, DCAF16, DCAF17,
DCAF4, DCAF5, DCAF6, DCAF7, DCAF8, DCAKD, DCANP1, DCBLD1, DCBLD2, DCC, DCD, DCDC2, DCDC2B, DCDC2C, DCHS1, DCHS2, DCK, DCLK1, DCLK2, DCLK3, DCLRE1A, DCLRE1B, DCLRE1C, DCN, DCP1A,
DCP1B, DCP2, DCPH1, DCPS, DCST2, DCSTAMP, DCT, DCTD, DCTN1, DCTN2, DCTN3, DCTN4, DCTN5, DCTN6, DCTPP1, DCUN1D1, DCUN1D2, DCUN1D3, DCUN1D4, DCUN1D5, DCX, DCXR, DDA1, DDAH1, DDAH2,
DDB1, DDB2, DDC, DDHD1, DDHD2, DDI2, DDIAS, DDIT3, DDIT4, DDIT4L, DDN, DDO, DDOST, DDR1, DDR2, DDX1, DDX10, DDX11, DDX17, DDX18, DDX19A, DDX19B, DDX20, DDX21, DDX23,
DDX24, DDX25, DDX27, DDX28, DDX31, DDX39A, DDX39B, DDX3X, DDX3Y, DDX4, DDX41, DDX42, DDX43, DDX46, DDX47, DDX49, DDX5, DDX50, DDX51, DDX52, DDX53, DDX54, DDX55, DDX56, DDX59,
DDX6, DDX60, DDX60L, DEAF1, DECR1, DECR2, DEDD, DEDD2, DEF6, DEF8, DEFA6, DEFB1, DEFB112, DEFB114, DEFB115, DEFB118, DEFB124, DEFB129, DEFB132, DEFB133, DEFB135, DEGS1, DEGS2, DEK, DELE1,
DELEC1, DEMA1, DENND10, DENND11, DENND1A, DENND1B, DENND1C, DENND2A, DENND2B, DENND2C, DENND2D, DENND3, DENND4A, DENND4B, DENND4C, DENND5A, DENND5B, DENND6A, DENND6B, DENR, DEPDC1, DEPDC1B, DEPDC4, DEPDC5, DEPDC7,
DEPP1, DEPTOR, DERA, DERL1, DERL2, DERL3, DERPC, DES, DESI1, DESI2, DET1, DEUP1, DEXI, DFFA, DFFB, DGAT1, DGAT2, DGAT2L6, DGCR2, DGCR6, DGCR6L, DGCR8, DGKA, DGKB, DGKD,
DGKE, DGKG, DGKH, DGKI, DGKK, DGKQ, DGKZ, DGLUCY, DGUOK, DHCR24, DHCR7, DHDDS, DHDH, DHFR, DHFR2, DHH, DHODH, DHPS, DHRS1, DHRS11, DHRS12, DHRS13, DHRS2, DHRS3, DHRS4,
DHRS4L2, DHRS7, DHRS7B, DHRS9, DHRSX, DHTKD1, DHX15, DHX16, DHX29, DHX30, DHX32, DHX33, DHX34, DHX35, DHX36, DHX37, DHX38, DHX40, DHX57, DHX58, DHX8, DHX9, DIABLO, DIAPH1, DIAPH2,
DIAPH3, DICER1, DIDO1, DIMT1, DIO1, DIO2, DIO3, DIP2A, DIP2B, DIP2C, DIP2C-AS1, DIPK1A, DIPK1B, DIPK1C, DIPK2A, DIPK2B, DIRAS1, DIRAS2, DIRAS3, DIS3, DIS3L, DIS3L2, DISC1, DISP1, DISP2,
DISP3, DIXDC1, DKC1, DKFZp434P228, DKK1, DKK2, DKK3, DKK4, DKKL1, DLAT, DLC1, DLD, DLEC1, DLEU1, DLEU7, DLG1, DLG2, DLG3, DLG4, DLG5, DLGAP1, DLGAP2, DLGAP3, DLGAP4, DLGAP5,
DLK1, DLK2, DLL1, DLL3, DLL4, DLST, DLX1, DLX2, DLX3, DLX4, DLX5, DLX6, DMAC1, DMAC2, DMAC2L, DMAP1, DMBT1, DMBX1, DMC1, DMD, DMGDH, DMKN, DMPK, DMRT1, DMRT2,
DMRT3, DMRTA1, DMRTA2, DMRTB1, DMRTC2, DMTF1, DMTN, DMWD, DMXL1, DMXL2, DNA2, DNAAF1, DNAAF10, DNAAF11, DNAAF19, DNAAF2, DNAAF3, DNAAF4, DNAAF5, DNAAF6, DNAAF8, DNAAF9, DNAH1, DNAH10, DNAH10OS,
DNAH11, DNAH12, DNAH14, DNAH17, DNAH2, DNAH3, DNAH5, DNAH6, DNAH7, DNAH8, DNAH9, DNAI1, DNAI2, DNAI3, DNAI4, DNAI7, DNAJA1, DNAJA2, DNAJA3, DNAJA4, DNAJB1, DNAJB11, DNAJB12, DNAJB13, DNAJB14,
DNAJB2, DNAJB4, DNAJB5, DNAJB6, DNAJB7, DNAJB8, DNAJB9, DNAJC1, DNAJC10, DNAJC11, DNAJC12, DNAJC13, DNAJC14, DNAJC16, DNAJC17, DNAJC18, DNAJC19, DNAJC2, DNAJC21, DNAJC22, DNAJC24, DNAJC25, DNAJC25-GNG10, DNAJC27, DNAJC28,
DNAJC3, DNAJC30, DNAJC4, DNAJC5, DNAJC5B, DNAJC5G, DNAJC6, DNAJC7, DNAJC8, DNAJC9, DNAL1, DNAL4, DNALI1, DNASE1, DNASE1L1, DNASE1L2, DNASE1L3, DNASE2, DNASE2B, DNER, DNHD1, DNLZ, DNM1, DNM1L, DNM2,
DNM3, DNMBP, DNMT1, DNMT3A, DNMT3B, DNPEP, DNPH1, DNTT, DNTTIP1, DNTTIP2, DOC2A, DOC2B, DOCK1, DOCK10, DOCK11, DOCK2, DOCK3, DOCK4, DOCK5, DOCK6, DOCK7, DOCK8, DOCK8-AS1, DOCK9, DOHH,
DOK1, DOK2, DOK3, DOK4, DOK5, DOK6, DOK7, DOLK, DOLPP1, DONSON, DOP1A, DOP1B, DORIP1, DOT1L, DPAGT1, DPCD, DPEP1, DPEP2, DPEP2NB, DPEP3, DPF1, DPF2, DPF3, DPH1, DPH2,
DPH3, DPH5, DPH6, DPH7, DPM1, DPM2, DPM3, DPP10, DPP3, DPP4, DPP6, DPP7, DPP8, DPP9, DPPA2, DPPA4, DPRX, DPT, DPY19L1, DPY19L2, DPY19L3, DPY19L4, DPY30, DPYD, DPYS,
DPYSL2, DPYSL3, DPYSL4, DPYSL5, DQX1, DR1, DRAM1, DRAM2, DRAP1, DRAXIN, DRC1, DRC10, DRC11, DRC11L, DRC12, DRC2, DRC3, DRC4, DRC5, DRC7, DRC8, DRC9, DRD1, DRD2, DRD3,
DRD4, DRD5, DRG1, DRG2, DRGX, DROSHA, DRP2, DSC1, DSC2, DSCAML1, DSCC1, DSCR4, DSCR8, DSE, DSEL, DSG2, DSN1, DSP, DST, DSTN, DSTYK, DTD1, DTD2, DTHD1, DTL,
DTNA, DTNB, DTNBP1, DTWD1, DTWD2, DTX1, DTX2, DTX3, DTX3L, DTX4, DTYMK, DUOX1, DUOX2, DUOXA1, DUOXA2, DUS1L, DUS2, DUS3L, DUS4L, DUSP1, DUSP10, DUSP11, DUSP12, DUSP13B, DUSP14,
DUSP15, DUSP16, DUSP18, DUSP19, DUSP2, DUSP21, DUSP22, DUSP23, DUSP26, DUSP28, DUSP29, DUSP3, DUSP4, DUSP5, DUSP6, DUSP7, DUSP8, DUSP9, DUT, DUX4, DUXB, DVL1, DVL2, DVL3, DXO,
DYM, DYNAP, DYNC1H1, DYNC1I1, DYNC1I2, DYNC1LI1, DYNC1LI2, DYNC2H1, DYNC2I1, DYNC2I2, DYNC2LI1, DYNLL1, DYNLL2, DYNLRB1, DYNLRB2, DYNLT1, DYNLT2, DYNLT2B, DYNLT3, DYNLT4, DYNLT5, DYRK1A, DYRK1B, DYRK2, DYRK3,
DYRK4, DYSF, DYTN, DZANK1, DZIP1, DZIP1L, DZIP3, E2F1, E2F2, E2F3, E2F4, E2F5, E2F6, E2F7, E2F8, E4F1, EAF1, EAF2, EAPP, EARS2, EBAG9, EBF1, EBF2, EBF3, EBF4,
EBI3, EBLN2, EBNA1BP2, EBP, EBPL, ECD, ECE1, ECE2, ECEL1, ECH1, ECHDC1, ECHDC2, ECHDC3, ECHS1, ECI1, ECI2, ECM1, ECM2, ECPAS, ECRG4, ECSCR, ECSIT, ECT2, ECT2L, EDA,
EDA2R, EDAR, EDARADD, EDC3, EDC4, EDDM3A, EDEM1, EDEM2, EDEM3, EDF1, EDIL3, EDN1, EDN2, EDN3, EDNRA, EDNRB, EDRF1, EEA1, EED, EEF1A1, EEF1A2, EEF1AKMT1, EEF1AKMT2, EEF1AKMT3, EEF1AKMT4,
EEF1AKMT4-ECE2, EEF1B2, EEF1D, EEF1E1, EEF1E1-BLOC1S5, EEF1G, EEF2, EEF2K, EEF2KMT, EEFSEC, EEIG1, EEIG2, EEPD1, EFCAB10, EFCAB11, EFCAB12, EFCAB13, EFCAB14, EFCAB3, EFCAB5, EFCAB6, EFCAB7, EFCAB8, EFCC1, EFEMP1,
EFEMP2, EFHB, EFHC1, EFHC2, EFHD1, EFHD2, EFL1, EFNA1, EFNA2, EFNA3, EFNA4, EFNA5, EFNB1, EFNB2, EFNB3, EFR3A, EFR3B, EFS, EFTUD2, EGF, EGFL7, EGFL8, EGFLAM, EGFR, EGLN1,
EGLN2, EGLN3, EGR1, EGR2, EGR3, EGR4, EHBP1, EHBP1L1, EHD1, EHD2, EHD3, EHD4, EHF, EHHADH, EHMT1, EHMT2, EI24, EID1, EID2, EID2B, EID3, EIF1, EIF1AD, EIF1AX, EIF1B,
EIF2A, EIF2AK1, EIF2AK2, EIF2AK3, EIF2AK4, EIF2B1, EIF2B2, EIF2B3, EIF2B4, EIF2B5, EIF2D, EIF2S1, EIF2S2, EIF2S3, EIF3A, EIF3B, EIF3D, EIF3E, EIF3F, EIF3G, EIF3H, EIF3I, EIF3J, EIF3K, EIF3L,
EIF3M, EIF4A1, EIF4A2, EIF4A3, EIF4B, EIF4E, EIF4E1B, EIF4E2, EIF4E3, EIF4EBP1, EIF4EBP2, EIF4EBP3, EIF4ENIF1, EIF4G1, EIF4G2, EIF4G3, EIF4H, EIF5, EIF5A, EIF5A2, EIF5AL1, EIF5B, EIF6, EIPR1, ELAC1,
ELAC2, ELANE, ELAPOR1, ELAPOR2, ELAVL1, ELAVL2, ELAVL3, ELAVL4, ELF1, ELF2, ELF3, ELF4, ELF5, ELFN2, ELK1, ELK3, ELK4, ELL, ELL2, ELL3, ELMO1, ELMO2, ELMO3, ELMOD1, ELMOD2,
ELMOD3, ELN, ELOA, ELOA2, ELOB, ELOC, ELOF1, ELOVL1, ELOVL2, ELOVL3, ELOVL4, ELOVL5, ELOVL6, ELOVL7, ELP1, ELP2, ELP3, ELP4, ELP5, ELP6, ELSPBP1, EMB, EMC1, EMC10, EMC2,
EMC3, EMC4, EMC6, EMC7, EMC8, EMC9, EMCN, EMD, EME1, EME2, EMG1, EMID1, EMILIN1, EMILIN2, EMILIN3, EML1, EML2, EML3, EML4, EML5, EML6, EMP1, EMP2, EMP3, EMSY,
EMX1, EMX2, EN1, EN2, ENAH, ENAM, ENC1, ENDOD1, ENDOG, ENDOU, ENDOV, ENG, ENGASE, ENHO, ENKD1, ENKUR, ENO1, ENO2, ENO3, ENO4, ENOPH1, ENOSF1, ENOX1, ENOX2, ENPEP,
ENPP1, ENPP2, ENPP3, ENPP4, ENPP5, ENPP6, ENSA, ENTHD1, ENTPD1, ENTPD2, ENTPD3, ENTPD4, ENTPD5, ENTPD6, ENTPD7, ENTPD8, ENTR1, ENTREP1, ENTREP2, ENTREP3, ENY2, EOGT, EOLA1, EOLA2, EOMES,
EP300, EP400, EP400P1, EPAS1, EPB41, EPB41L1, EPB41L2, EPB41L3, EPB41L4A, EPB41L4B, EPB41L5, EPB42, EPC1, EPC2, EPCAM, EPCIP, EPDR1, EPG5, EPGN, EPHA1, EPHA10, EPHA2, EPHA3, EPHA4, EPHA5,
EPHA6, EPHA7, EPHA8, EPHB1, EPHB2, EPHB3, EPHB4, EPHB6, EPHX1, EPHX2, EPHX3, EPHX4, EPM2A, EPM2AIP1, EPN1, EPN2, EPN3, EPO, EPOP, EPOR, EPPIN, EPPK1, EPRS1, EPS15, EPS15L1,
EPS8, EPS8L1, EPS8L2, EPS8L3, EPSTI1, EPX, EPYC, ERAL1, ERAP1, ERAP2, ERAS, ERBB2, ERBB3, ERBB4, ERBIN, ERC1, ERC2, ERCC1, ERCC2, ERCC3, ERCC4, ERCC5, ERCC6, ERCC6L, ERCC6L2,
ERCC8, EREG, ERF, ERFE, ERFL, ERG, ERG28, ERGIC1, ERGIC2, ERGIC3, ERH, ERI1, ERI2, ERI3, ERICH1, ERICH3, ERICH4, ERICH5, ERICH6, ERICH6B, ERLEC1, ERLIN1, ERLIN2, ERLN, ERMAP,
ERMARD, ERMN, ERMP1, ERN1, ERN2, ERO1A, ERO1B, ERP27, ERP29, ERP44, ERRFI1, ERV3-1, ERVFRD-1, ERVK3-1, ERVMER34-1, ERVW-1, ESAM, ESCO1, ESCO2, ESD, ESF1, ESM1, ESPL1, ESPN, ESPNL,
ESR1, ESR2, ESRP1, ESRP2, ESRRA, ESRRB, ESRRG, ESS2, ESX1, ESYT1, ESYT2, ESYT3, ETAA1, ETF1, ETFA, ETFB, ETFBKMT, ETFDH, ETFRF1, ETHE1, ETNK1, ETNK2, ETNPPL, ETS1, ETS2,
ETV1, ETV2, ETV3, ETV3L, ETV4, ETV5, ETV6, ETV7, EVA1A, EVA1B, EVA1C, EVC, EVC2, EVI2A, EVI2B, EVI5, EVI5L, EVL, EVPL, EVPLL, EVX1, EVX2, EWSR1, EXD1, EXD2,
EXD3, EXO1, EXO5, EXOC1, EXOC1L, EXOC2, EXOC3, EXOC3L1, EXOC3L2, EXOC3L4, EXOC4, EXOC5, EXOC6, EXOC6B, EXOC7, EXOC8, EXOG, EXOSC1, EXOSC10, EXOSC2, EXOSC3, EXOSC4, EXOSC5, EXOSC6, EXOSC7,
EXOSC8, EXOSC9, EXPH5, EXT1, EXT2, EXTL1, EXTL2, EXTL3, EYA1, EYA2, EYA3, EYA4, EYS, EZH1, EZH2, EZR, F10, F11, F11R, F12, F13A1, F2, F2R, F2RL1, F2RL2,
F2RL3, F3, F5, F7, F8, F8A1, F9, FA2H, FAABTP, FAAH, FAAP100, FAAP20, FAAP24, FABP2, FABP3, FABP4, FABP5, FABP6, FABP7, FADD, FADS1, FADS2, FADS3, FADS6, FAF1,
FAF2, FAH, FAHD1, FAHD2A, FAHD2B, FAIM, FAIM2, FAM107A, FAM107B, FAM110A, FAM110B, FAM110C, FAM110D, FAM111A, FAM111B, FAM114A1, FAM114A2, FAM117A, FAM117B, FAM120A, FAM120A2P, FAM120AOS, FAM120B, FAM120C, FAM124A,
FAM124B, FAM131A, FAM131B, FAM131C, FAM133A, FAM133B, FAM135A, FAM135B, FAM13A, FAM13B, FAM13C, FAM149A, FAM149B1, FAM151B, FAM156A, FAM161A, FAM161B, FAM162A, FAM162B, FAM163A, FAM163B, FAM167A, FAM167B, FAM168A, FAM168B,
FAM169A, FAM169BP, FAM171A1, FAM171A2, FAM171B, FAM174A, FAM174B, FAM174C, FAM177A1, FAM177B, FAM178B, FAM180A, FAM181A, FAM181B, FAM182B, FAM184A, FAM184B, FAM185A, FAM186A, FAM187A, FAM187B, FAM193A, FAM193B, FAM194C, FAM199X,
FAM204A, FAM209A, FAM209B, FAM20A, FAM20B, FAM20C, FAM216A, FAM216B, FAM217A, FAM217B, FAM218A, FAM219A, FAM219B, FAM220A, FAM221A, FAM221B, FAM222A, FAM222B, FAM227A, FAM227B, FAM228A, FAM228B, FAM229A, FAM229B, FAM234A,
FAM234B, FAM237A, FAM237B, FAM240A, FAM240B, FAM241A, FAM241B, FAM24A, FAM24B, FAM25A, FAM25C, FAM25G, FAM32A, FAM3A, FAM3B, FAM3C, FAM3D, FAM43A, FAM43B, FAM47E, FAM50A, FAM50B, FAM53A, FAM53B, FAM53C,
FAM76A, FAM76B, FAM78A, FAM78B, FAM81A, FAM81B, FAM86B1, FAM86B2, FAM86C1P, FAM89A, FAM89B, FAM8A1, FAM91A1, FAM9A, FAM9B, FAM9C, FAN1, FANCA, FANCB, FANCC, FANCD2, FANCE, FANCF, FANCG, FANCI,
FANCL, FANCM, FANK1, FAP, FAR1, FAR2, FARP1, FARP2, FARS2, FARSA, FARSB, FAS, FASLG, FASN, FASTK, FASTKD1, FASTKD2, FASTKD3, FASTKD4, FASTKD5, FAT1, FAT2, FAT3, FAT4, FAU,
FAXC, FAXDC2, FBF1, FBH1, FBL, FBLIM1, FBLL1, FBLN1, FBLN2, FBLN5, FBLN7, FBN1, FBN2, FBN3, FBP1, FBRS, FBRSL1, FBXL12, FBXL13, FBXL14, FBXL15, FBXL16, FBXL17, FBXL18, FBXL19,
FBXL2, FBXL20, FBXL22, FBXL3, FBXL4, FBXL5, FBXL6, FBXL7, FBXL8, FBXL9P, FBXO10, FBXO11, FBXO15, FBXO16, FBXO17, FBXO2, FBXO21, FBXO22, FBXO24, FBXO25, FBXO27, FBXO28, FBXO3, FBXO30, FBXO31,
FBXO32, FBXO33, FBXO34, FBXO36, FBXO38, FBXO39, FBXO4, FBXO41, FBXO42, FBXO43, FBXO44, FBXO45, FBXO46, FBXO47, FBXO48, FBXO5, FBXO6, FBXO7, FBXO8, FBXO9, FBXW11, FBXW12, FBXW2, FBXW4, FBXW5,
FBXW7, FBXW8, FBXW9, FCAMR, FCAR, FCER1A, FCER1G, FCER2, FCF1, FCGR1A, FCGR1BP, FCGR2A, FCGR3A, FCGRT, FCHO1, FCHO2, FCHSD1, FCHSD2, FCMR, FCN1, FCN2, FCN3, FCRL1, FCRL2, FCRL3,
FCRL4, FCRL5, FCRL6, FCRLA, FCRLB, FCSK, FDFT1, FDPS, FDX1, FDX2, FDXACB1, FDXR, FECH, FEM1A, FEM1B, FEM1C, FEN1, FER, FER1L5, FER1L6, FERD3L, FERMT1, FERMT2, FERMT3, FERRY3,
FES, FETUB, FEV, FEZ1, FEZ2, FEZF1, FEZF2, FFAR1, FFAR2, FFAR3, FFAR4, FGB, FGD1, FGD2, FGD3, FGD4, FGD5, FGD6, FGF1, FGF10, FGF11, FGF12, FGF13, FGF14, FGF17,
FGF18, FGF19, FGF2, FGF20, FGF21, FGF22, FGF23, FGF3, FGF4, FGF5, FGF6, FGF7, FGF8, FGF9, FGFBP2, FGFBP3, FGFR1, FGFR1OP2, FGFR2, FGFR3, FGFR4, FGFRL1, FGG, FGGY, FGL1,
FGL2, FGR, FH, FHAD1, FHDC1, FHIP1A, FHIP1B, FHIP2A, FHIP2B, FHIT, FHL1, FHL2, FHL3, FHL5, FHOD1, FHOD3, FIBCD1, FIBIN, FIBP, FICD, FIG4, FIGLA, FIGN, FIGNL1, FILIP1,
FILIP1L, FIMP1, FIP1L1, FIRRM, FIS1, FITM2, FIZ1, FJX1, FKBP10, FKBP11, FKBP14, FKBP15, FKBP1A, FKBP1B, FKBP2, FKBP3, FKBP4, FKBP5, FKBP7, FKBP8, FKBP9, FKBPL, FKRP, FKSG49, FKSG62,
FKTN, FLACC1, FLAD1, FLCN, FLG2, FLI1, FLII, FLNA, FLNB, FLNC, FLOT1, FLOT2, FLRT2, FLRT3, FLT1, FLT3, FLT3LG, FLT4, FLVCR1, FLVCR2, FLYWCH1, FLYWCH2, FMC1, FMN1, FMN2,
FMNL1, FMNL2, FMNL3, FMO1, FMO4, FMO5, FMR1, FN1, FN3K, FN3KRP, FNBP1, FNBP1L, FNBP4, FNDC1, FNDC10, FNDC11, FNDC3A, FNDC3B, FNDC4, FNDC5, FNDC7, FNDC8, FNDC9, FNIP1, FNIP2,
FNTA, FNTB, FOCAD, FOLH1, FOLR1, FOLR2, FOLR3, FOS, FOSB, FOSL1, FOSL2, FOXA1, FOXA2, FOXA3, FOXB1, FOXB2, FOXC1, FOXC2, FOXD1, FOXD2, FOXD3, FOXD4L1, FOXE1, FOXE3, FOXF1,
FOXF2, FOXH1, FOXI1, FOXI2, FOXI3, FOXJ1, FOXJ2, FOXJ3, FOXK1, FOXK2, FOXL1, FOXL2, FOXL2NB, FOXL3, FOXM1, FOXN1, FOXN2, FOXN3, FOXN4, FOXO1, FOXO3, FOXO4, FOXO6, FOXP1, FOXP2,
FOXP4, FOXQ1, FOXRED1, FOXRED2, FOXS1, FPGS, FPGT, FPR1, FPR2, FPR3, FRA10AC1, FRAS1, FRAT1, FRAT2, FREM1, FREM2, FREM3, FREY1, FRG1, FRK, FRMD1, FRMD3, FRMD4A, FRMD4B, FRMD5,
FRMD6, FRMD7, FRMD8, FRMPD1, FRMPD2, FRMPD3, FRMPD4, FRRS1, FRS2, FRS3, FRY, FRYL, FRZB, FSAF1, FSBP, FSCB, FSCN1, FSCN2, FSCN3, FSD1, FSD1L, FSD2, FSIP1, FSIP2, FST,
FSTL1, FSTL3, FSTL4, FSTL5, FTCD, FTCDNL1, FTH1, FTHL17, FTL, FTMT, FTO, FTSJ1, FTSJ3, FUBP1, FUBP3, FUCA1, FUCA2, FUNDC1, FUNDC2, FUOM, FURIN, FUS, FUT1, FUT3, FUT4,
FUT6, FUT7, FUT8, FUZ, FXN, FXR1, FXR2, FXYD1, FXYD2, FXYD3, FXYD4, FXYD5, FXYD6, FXYD7, FYB1, FYB2, FYCO1, FYN, FYRD1, FYTTD1, FZD1, FZD10, FZD2, FZD3, FZD4,
FZD5, FZD6, FZD7, FZD8, FZD9, FZR1, G0S2, G2E3, G3BP1, G3BP2, G6PC3, G6PD, GAA, GAB1, GAB2, GAB3, GABARAP, GABARAPL1, GABARAPL2, GABBR1, GABBR2, GABPA, GABPB1, GABPB2, GABRA1,
GABRA2, GABRA4, GABRA5, GABRB1, GABRB2, GABRB3, GABRD, GABRE, GABRG1, GABRG2, GABRG3, GABRP, GABRQ, GABRR1, GABRR2, GABRR3, GAD1, GAD2, GADD45A, GADD45B, GADD45G, GADD45GIP1, GADL1, GAK, GAL,
GAL3ST1, GAL3ST2, GAL3ST3, GAL3ST4, GALC, GALE, GALK1, GALK2, GALM, GALNS, GALNT1, GALNT10, GALNT11, GALNT12, GALNT13, GALNT14, GALNT15, GALNT16, GALNT17, GALNT18, GALNT2, GALNT3, GALNT4, GALNT5, GALNT6,
GALNT7, GALNT8, GALNT9, GALNTL5, GALNTL6, GALP, GALR1, GALR2, GALR3, GALT, GAMT, GAN, GANAB, GANC, GAP43, GAPDH, GAPDHS, GAPT, GAPVD1, GAR1, GAREM1, GAREM2, GARIN1B, GARIN2, GARIN4,
GARIN5A, GARNL3, GARRE1, GARS1, GART, GAS1, GAS2, GAS2L1, GAS2L3, GAS6, GAS7, GASK1A, GASK1B, GATA1, GATA2, GATA3, GATA4, GATA5, GATA6, GATAD1, GATAD2A, GATAD2B, GATB, GATC, GATD1,
GATD3, GATD3B, GATM, GBA1, GBA2, GBE1, GBF1, GBGT1, GBP1, GBP2, GBP3, GBP4, GBP5, GBP6, GBX1, GBX2, GC, GCA, GCAT, GCC1, GCC2, GCDH, GCFC2, GCG, GCGR,
GCH1, GCHFR, GCK, GCKR, GCLC, GCLM, GCN1, GCNT1, GCNT2, GCNT3, GCNT4, GCSAM, GCSAML, GCSH, GDA, GDAP1, GDAP1L1, GDAP2, GDE1, GDF1, GDF10, GDF11, GDF15, GDF2, GDF3,
GDF5, GDF5-AS1, GDF6, GDF7, GDF9, GDI1, GDI2, GDNF, GDPD1, GDPD2, GDPD3, GDPD4, GDPD5, GDPGP1, GEM, GEMIN2, GEMIN4, GEMIN5, GEMIN6, GEMIN7, GEMIN8, GEN1, GET1, GET3, GET4,
GFAP, GFER, GFI1, GFI1B, GFM1, GFM2, GFOD1, GFOD2, GFPT1, GFPT2, GFRA1, GFRA2, GFRA3, GFUS, GFY, GGA1, GGA2, GGA3, GGACT, GGCT, GGCX, GGH, GGN, GGNBP2, GGPS1,
GGT1, GGT5, GGT6, GGT7, GGTLC2, GH1, GH2, GHDC, GHITM, GHR, GHRH, GHRHR, GHRL, GHSR, GID4, GID8, GIGYF1, GIGYF2, GIMAP1, GIMAP1-GIMAP5, GIMAP2, GIMAP4, GIMAP5, GIMAP6, GIMAP7,
GIMAP8, GIMD1, GIN1, GINM1, GINS1, GINS2, GINS3, GINS4, GIP, GIPC1, GIPC2, GIPC3, GIPR, GIT1, GIT2, GJA1, GJA3, GJA5, GJA9, GJB1, GJB2, GJB3, GJB5, GJB6, GJB7,
GJC1, GJC2, GJC3, GJD2, GJD3, GJD4, GJE1, GK, GK2, GK5, GKAP1, GKN1, GKN2, GLA, GLB1, GLB1L, GLB1L2, GLB1L3, GLCCI1, GLCE, GLDC, GLDN, GLE1, GLG1, GLI1,
GLI2, GLI3, GLI4, GLIPR1, GLIPR1L1, GLIPR1L2, GLIPR2, GLIS1, GLIS2, GLIS3, GLMN, GLMP, GLO1, GLOD4, GLOD5, GLP1R, GLP2R, GLRA1, GLRA2, GLRA3, GLRB, GLRX, GLRX2, GLRX3, GLRX5,
GLS, GLS2, GLT1D1, GLT8D1, GLT8D2, GLTP, GLTPD2, GLUD1, GLUD2, GLUL, GLYAT, GLYATL1, GLYATL2, GLYATL3, GLYCTK, GLYR1, GM2A, GMCL1, GMDS, GMEB1, GMEB2, GMFB, GMFG, GMIP, GML,
GMNC, GMNN, GMPPA, GMPPB, GMPR, GMPR2, GMPS, GNA11, GNA12, GNA13, GNA14, GNA15, GNAI1, GNAI2, GNAI3, GNAL, GNAO1, GNAQ, GNAS, GNAT1, GNAT2, GNAT3, GNAZ, GNB1, GNB1L,
GNB2, GNB3, GNB4, GNB5, GNE, GNG10, GNG11, GNG12, GNG13, GNG2, GNG3, GNG4, GNG5, GNG7, GNG8, GNGT1, GNGT2, GNL1, GNL2, GNL3, GNL3L, GNLY, GNMT, GNPAT, GNPDA1,
GNPDA2, GNPNAT1, GNPTAB, GNPTG, GNRH2, GNRHR, GNS, GOLGA1, GOLGA2, GOLGA3, GOLGA4, GOLGA5, GOLGA6A, GOLGA6L4, GOLGA7, GOLGA7B, GOLGA8A, GOLGA8B, GOLGA8M, GOLGB1, GOLIM4, GOLM1, GOLM2, GOLPH3, GOLPH3L,
GOLT1A, GOLT1B, GON4L, GON7, GOPC, GORAB, GORASP1, GORASP2, GOSR1, GOSR2, GOT1, GOT1L1, GOT2, GP1BA, GP1BB, GP2, GP6, GP9, GPA33, GPAA1, GPALPP1, GPAM, GPANK1, GPAT2, GPAT3,
GPAT4, GPATCH1, GPATCH11, GPATCH2, GPATCH2L, GPATCH3, GPATCH4, GPATCH8, GPBAR1, GPBP1, GPBP1L1, GPC1, GPC2, GPC3, GPC4, GPC5, GPC6, GPCPD1, GPD1, GPD1L, GPD2, GPER1, GPHA2, GPHN, GPHRA,
GPHRB, GPI, GPIHBP1, GPKOW, GPLD1, GPM6A, GPM6B, GPN1, GPN2, GPN3, GPNMB, GPR101, GPR107, GPR108, GPR12, GPR132, GPR135, GPR137, GPR137B, GPR137C, GPR139, GPR141, GPR143, GPR146, GPR148,
GPR149, GPR150, GPR152, GPR153, GPR155, GPR156, GPR157, GPR158, GPR160, GPR161, GPR162, GPR17, GPR171, GPR173, GPR174, GPR176, GPR18, GPR180, GPR183, GPR19, GPR20, GPR21, GPR22, GPR26, GPR27,
GPR3, GPR32, GPR33, GPR34, GPR35, GPR37, GPR37L1, GPR39, GPR4, GPR42, GPR45, GPR55, GPR6, GPR61, GPR62, GPR63, GPR65, GPR68, GPR78, GPR82, GPR83, GPR84, GPR85, GPR87, GPR88,
GPRASP1, GPRASP2, GPRASP3, GPRC5A, GPRC5B, GPRC5C, GPRIN1, GPRIN2, GPRIN3, GPS1, GPS2, GPSM1, GPSM2, GPSM3, GPT, GPT2, GPX1, GPX3, GPX4, GPX5, GPX6, GPX7, GPX8, GRAMD1A, GRAMD1B,
GRAMD1C, GRAMD2A, GRAMD2B, GRAMD4, GRAP2, GRB10, GRB14, GRB2, GRB7, GREB1, GREB1L, GREM1, GREM2, GREP1, GRHL1, GRHL2, GRHL3, GRHPR, GRIA1, GRIA2, GRIA3, GRIA4, GRID1, GRID2, GRID2IP,
GRIFIN, GRIK1, GRIK2, GRIK3, GRIK4, GRIK5, GRIN1, GRIN2A, GRIN2B, GRIN2C, GRIN2D, GRIN3A, GRIN3B, GRINA, GRIP1, GRIP2, GRIPAP1, GRK1, GRK2, GRK3, GRK4, GRK5, GRK6, GRK7, GRM1,
GRM2, GRM3, GRM4, GRM5, GRM6, GRM7, GRM8, GRN, GRP, GRPEL1, GRPEL2, GRPR, GRSF1, GRTP1, GRWD1, GRXCR1, GRXCR2, GSAP, GSC, GSC2, GSDMA, GSDMC, GSDMD, GSDME, GSE1,
GSG1, GSG1L, GSG1L2, GSK3A, GSK3B, GSKIP, GSN, GSPT1, GSPT2, GSR, GSS, GSTA2, GSTA3, GSTA4, GSTA5, GSTCD, GSTK1, GSTM1, GSTM2, GSTM3, GSTM4, GSTM5, GSTO1, GSTO2, GSTP1,
GSTZ1, GSX1, GSX2, GTF2A1, GTF2A2, GTF2B, GTF2E1, GTF2E2, GTF2F1, GTF2F2, GTF2H1, GTF2H2C, GTF2H3, GTF2H4, GTF2H5, GTF2I, GTF2IRD1, GTF2IRD2, GTF2IRD2B, GTF3A, GTF3C1, GTF3C2, GTF3C3, GTF3C4, GTF3C5,
GTF3C6, GTPBP1, GTPBP10, GTPBP2, GTPBP3, GTPBP4, GTPBP6, GTPBP8, GTSE1, GTSF1, GTSF1L, GUCA1A, GUCA1B, GUCA2A, GUCA2B, GUCD1, GUCY1A1, GUCY1A2, GUCY1B1, GUCY2C, GUCY2D, GUCY2F, GUF1, GUK1, GULP1,
GUSB, GVQW3, GXYLT1, GXYLT2, GYG1, GYG2, GYPA, GYPB, GYPC, GYPE, GYS1, GYS2, GZF1, GZMA, GZMB, GZMK, H1-0, H1-1, H1-10, H1-2, H1-3, H1-4, H1-5, H1-8, H2AC1,
H2AC11, H2AC12, H2AC14, H2AC18, H2AC20, H2AC21, H2AC25, H2AC4, H2AC6, H2AC7, H2AJ, H2AX, H2AZ1, H2AZ2, H2BC11, H2BC12, H2BC13, H2BC14, H2BC15, H2BC17, H2BC18, H2BC21, H2BC26, H2BC3, H2BC4,
H2BC5, H2BC9, H3-3A, H3-4, H3C1, H3C15, H4C1, H6PD, HAAO, HABP2, HABP4, HACD1, HACD2, HACD3, HACD4, HACE1, HACL1, HACL2, HADH, HADHA, HADHB, HAGH, HAGHL, HAL, HAMP,
HAND1, HAND2, HAO1, HAO2, HAP1, HAPLN1, HAPLN2, HAPLN3, HAPLN4, HAPSTR1, HARBI1, HARS1, HARS2, HAS1, HAS2, HAS3, HASPIN, HAT1, HAUS1, HAUS2, HAUS3, HAUS4, HAUS5, HAUS6, HAUS7,
HAUS8, HAVCR1, HAVCR2, HAX1, HBA1, HBB, HBD, HBE1, HBEGF, HBG1, HBG2, HBM, HBP1, HBQ1, HBS1L, HBZ, HCAR1, HCAR2, HCAR3, HCCS, HCFC1, HCFC1R1, HCFC2, HCK, HCLS1,
HCN1, HCN2, HCN3, HCRT, HCRTR1, HCST, HDAC1, HDAC10, HDAC11, HDAC2, HDAC3, HDAC4, HDAC5, HDAC6, HDAC7, HDAC8, HDAC9, HDC, HDDC2, HDDC3, HDGF, HDGFL2, HDGFL3, HDHD2, HDHD3,
HDHD5, HDIP1, HDLBP, HDX, HEATR1, HEATR3, HEATR4, HEATR5A, HEATR5B, HEATR6, HEBP1, HEBP2, HECA, HECTD1, HECTD2, HECTD3, HECTD4, HECW1, HECW2, HEG1, HELB, HELLS, HELQ, HELT, HELZ,
HELZ2, HEMGN, HEMK1, HEMK2, HENMT1, HEPACAM, HEPACAM2, HEPH, HEPHL1, HERC1, HERC2, HERC3, HERC4, HERC5, HERC6, HERPUD1, HERPUD2, HES1, HES2, HES3, HES4, HES5, HES6, HES7, HESX1,
HEXA, HEXB, HEXD, HEXIM1, HEXIM2, HEY1, HEY2, HEYL, HFE, HFM1, HGD, HGF, HGFAC, HGH1, HGS, HGSNAT, HHAT, HHATL, HHEX, HHIP, HHIPL1, HHIPL2, HHLA2, HIBADH, HIBCH,
HIC1, HIC2, HID1, HIF1A, HIF1AN, HIF3A, HIGD1A, HIGD1B, HIGD2A, HIGD2B, HIKESHI, HILPDA, HINFP, HINT1, HINT2, HINT3, HIP1, HIP1R, HIPK1, HIPK2, HIPK3, HIRA, HIRIP3, HIVEP1, HIVEP2,
HIVEP3, HJURP, HJV, HK1, HK2, HK3, HKDC1, HLA-A, HLA-B, HLA-C, HLA-DMA, HLA-DMB, HLA-DOA, HLA-DOB, HLA-DPA1, HLA-DPB1, HLA-DQA1, HLA-DRA, HLA-DRB1, HLA-DRB5, HLA-F, HLA-G, HLCS, HLF, HLTF,
HLX, HM13, HMBOX1, HMBS, HMCES, HMCN1, HMCN2, HMG20A, HMG20B, HMGA1, HMGA2, HMGB1, HMGB2, HMGB3, HMGCL, HMGCLL1, HMGCR, HMGCS1, HMGCS2, HMGN1, HMGN2, HMGN3, HMGN4, HMGN5, HMGXB3,
HMGXB4, HMHB1, HMMR, HMOX1, HMOX2, HMSD, HMX1, HMX2, HMX3, HNF1A, HNF1B, HNF4A, HNF4G, HNMT, HNRNPA0, HNRNPA1, HNRNPA1L3, HNRNPA2B1, HNRNPA3, HNRNPAB, HNRNPC, HNRNPD, HNRNPDL, HNRNPF, HNRNPH1,
HNRNPH2, HNRNPH3, HNRNPK, HNRNPL, HNRNPLL, HNRNPM, HNRNPR, HNRNPU, HNRNPUL1, HNRNPUL2, HNRNPUL2-BSCL2, HOATZ, HOGA1, HOMER1, HOMER2, HOMER3, HOMEZ, HOOK1, HOOK2, HOOK3, HOPX, HORMAD1, HORMAD2, HOXA1, HOXA10,
HOXA11, HOXA13, HOXA2, HOXA3, HOXA4, HOXA5, HOXA6, HOXA7, HOXA9, HOXB1, HOXB13, HOXB2, HOXB3, HOXB4, HOXB5, HOXB6, HOXB7, HOXB8, HOXB9, HOXC10, HOXC11, HOXC12, HOXC13, HOXC4, HOXC5,
HOXC6, HOXC8, HOXC9, HOXD1, HOXD10, HOXD11, HOXD12, HOXD13, HOXD3, HOXD8, HOXD9, HP, HP1BP3, HPCA, HPCAL1, HPCAL4, HPD, HPDL, HPF1, HPGD, HPGDS, HPN, HPR, HPRT1, HPS1,
HPS3, HPS4, HPS5, HPS6, HPSE, HPSE2, HPX, HR, HRAS, HRC, HRCT1, HRH1, HRH2, HRH3, HRH4, HRK, HROB, HS1BP3, HS2ST1, HS3ST1, HS3ST2, HS3ST3A1, HS3ST3B1, HS3ST4, HS3ST5,
HS3ST6, HS6ST1, HS6ST2, HS6ST3, HSBP1, HSBP1L1, HSCB, HSD11B1, HSD11B1L, HSD11B2, HSD17B1, HSD17B10, HSD17B11, HSD17B12, HSD17B14, HSD17B3, HSD17B4, HSD17B6, HSD17B7, HSD17B8, HSD3B1, HSD3B7, HSDL1, HSDL2, HSF1,
HSF2, HSF2BP, HSF4, HSF5, HSH2D, HSP90AA1, HSP90AB1, HSP90B1, HSPA12A, HSPA12B, HSPA13, HSPA14, HSPA1A, HSPA1B, HSPA1L, HSPA2, HSPA4, HSPA4L, HSPA5, HSPA6, HSPA8, HSPA9, HSPB1, HSPB2, HSPB2-C11orf52,
HSPB3, HSPB6, HSPB7, HSPB8, HSPB9, HSPBAP1, HSPBP1, HSPD1, HSPE1, HSPE1-MOB4, HSPG2, HSPH1, HTATIP2, HTATSF1, HTD2, HTR1A, HTR1B, HTR1D, HTR1E, HTR1F, HTR2A, HTR2B, HTR2C, HTR3A, HTR3B,
HTR3C, HTR3D, HTR4, HTR5A, HTR6, HTR7, HTRA1, HTRA2, HTRA3, HTT, HUNK, HUS1, HUS1B, HUWE1, HVCN1, HYAL1, HYAL2, HYAL3, HYCC1, HYCC2, HYDIN, HYI, HYKK, HYLS1, HYOU1,
HYPK, IAH1, IAPP, IARS1, IARS2, IBA57, IBTK, ICA1, ICA1L, ICAM1, ICAM2, ICAM3, ICAM4, ICAM5, ICE1, ICE2, ICMT, ICOS, ID1, ID2, ID3, ID4, IDE, IDH1, IDH2,
IDH3A, IDH3B, IDH3G, IDI1, IDNK, IDO1, IDO2, IDS, IDUA, IER2, IER3, IER3IP1, IER5, IER5L, IFFO1, IFFO2, IFI16, IFI27, IFI27L1, IFI27L2, IFI30, IFI35, IFI44, IFI44L, IFI6,
IFIH1, IFIT1, IFIT1B, IFIT2, IFIT3, IFIT5, IFITM1, IFITM10, IFITM2, IFITM3, IFNA14, IFNA2, IFNAR1, IFNAR2, IFNB1, IFNE, IFNG, IFNGR1, IFNGR2, IFNK, IFNL3, IFNL4, IFNLR1, IFRD1, IFRD2,
IFT122, IFT140, IFT172, IFT20, IFT22, IFT25, IFT27, IFT38, IFT43, IFT46, IFT52, IFT54, IFT56, IFT57, IFT70A, IFT70B, IFT74, IFT80, IFT81, IFT88, IFTAP, IGBP1, IGDCC3, IGDCC4, IGF1,
IGF1R, IGF2, IGF2BP1, IGF2BP2, IGF2BP3, IGF2R, IGFALS, IGFBP1, IGFBP2, IGFBP3, IGFBP4, IGFBP5, IGFBP6, IGFBP7, IGFBPL1, IGFL2, IGFL3, IGFL4, IGFLR1, IGFN1, IGHD, IGHE, IGHJ1, IGHJ2, IGHJ3,
IGHJ5, IGHM, IGHMBP2, IGHV1-18, IGHV1-24, IGHV1-3, IGHV1-69, IGHV2-26, IGHV2-70D, IGHV2OR16-5, IGHV3-21, IGHV3-38, IGHV3-66, IGHV6-1, IGHV7-81, IGIP, IGKC, IGKJ1, IGKV1-37, IGKV1OR2-108, IGKV2-30, IGKV4-1, IGKV5-2, IGKV6-21, IGKV6D-41,
IGLC7, IGLJ2, IGLJ3, IGLJ5, IGLL1, IGLL5, IGLON5, IGLV1-36, IGLV1-40, IGLV1-44, IGLV1-47, IGLV1-51, IGLV10-54, IGLV2-18, IGLV2-33, IGLV3-10, IGLV3-19, IGLV3-21, IGLV3-22, IGLV3-32, IGLV3-9, IGLV4-3, IGLV4-60, IGLV5-48, IGLV6-57,
IGLV7-46, IGLV9-49, IGSF1, IGSF10, IGSF11, IGSF21, IGSF22, IGSF23, IGSF3, IGSF6, IGSF8, IGSF9, IGSF9B, IHH, IHO1, IK, IKBIP, IKBKB, IKBKE, IKBKG, IKZF1, IKZF2, IKZF3, IKZF4, IKZF5,
IL10, IL10RA, IL10RB, IL11, IL11RA, IL12A, IL12B, IL12RB1, IL12RB2, IL13, IL13RA1, IL13RA2, IL15, IL15RA, IL16, IL17B, IL17C, IL17D, IL17F, IL17RA, IL17RB, IL17RC, IL17RD, IL17RE, IL17REL,
IL18, IL18BP, IL18R1, IL18RAP, IL19, IL1A, IL1B, IL1R1, IL1R2, IL1RAP, IL1RAPL1, IL1RAPL2, IL1RN, IL20, IL20RA, IL20RB, IL21, IL21R, IL22RA1, IL22RA2, IL23A, IL23R, IL24, IL26, IL27,
IL27RA, IL2RA, IL2RB, IL2RG, IL31RA, IL32, IL33R, IL34, IL36B, IL36R, IL37, IL3RA, IL4, IL40, IL4I1, IL4R, IL5, IL5RA, IL6, IL6R, IL6ST, IL7, IL7R, IL9R, ILDR1,
ILDR2, ILF2, ILF3, ILK, ILKAP, ILRUN, IMMP1L, IMMP2L, IMMT, IMP3, IMP4, IMPA1, IMPA2, IMPACT, IMPDH1, IMPDH2, IMPG1, IMPG2, INAFM1, INAFM2, INAVA, INCA1, INCENP, INF2, ING1,
ING2, ING3, ING4, ING5, INHA, INHBA, INHBB, INHBE, INIP, INKA1, INKA2, INMT, INMT-MINDY4, INO80, INO80B, INO80B-WBP1, INO80C, INO80D, INO80E, INPP1, INPP4A, INPP4B, INPP5A, INPP5B, INPP5D,
INPP5E, INPP5F, INPP5J, INPP5K, INPPL1, INSC, INSIG1, INSIG2, INSL6, INSM1, INSM2, INSR, INSRR, INSYN1, INSYN2A, INSYN2B, INTS1, INTS10, INTS11, INTS12, INTS13, INTS14, INTS15, INTS2, INTS3

Transcription factor: SMARCA4 (SWI/SNF related BAF chromatin remodeling complex subunit ATPase 4)
